Organism: Gallus gallus
Source: Gene Ontology annotations
Aspect: molecular function
Evidence codes: IEA electronic annotation

Genes annotated directly (1):
- ALDH18A1 (aldehyde dehydrogenase 18 family member A1): enables, IEA

GO term: glutamate 5-kinase activity
Catalysis of the reaction: L-glutamate + ATP = L-glutamyl 5-phosphate + ADP + H+.
Identifier: GO:0004349
Parent terms: is a phosphotransferase activity, carboxyl group as acceptor; is a amino acid kinase activity
